embryonal rhabdomyosarcoma
Xenopus laevis, Alliance of Genome Resources disease annotations

A rhabdomyosarcoma wherein the mesenchymally-derived malignant cells resemble the primitive developing skeletal muscle of the embryo; it occurs most often in the head and neck area or in the genital or urinary organs.

Identifier: DOID:3246
Parent terms: is a rhabdomyosarcoma; is a embryonal carcinoma
Evidence codes: IEA electronic annotation

Associated genes (2):
- dicer1.L (dicer 1, ribonuclease III L homeolog): implicated via orthology, IEA based on DICER1 (Hsa)
- dicer1.S (dicer 1, ribonuclease III S homeolog): implicated via orthology, IEA based on DICER1 (Hsa)
